# SEPP1

Organism: Homo sapiens
Source: miEAA, NPInter mature

microRNAs (9):
hsa-miR-3139, hsa-miR-144-3p, hsa-miR-708-3p, hsa-miR-876-5p, hsa-miR-217-5p, hsa-miR-133b, hsa-miR-9-5p, hsa-miR-410-3p, hsa-miR-28-3p
